Transcription factor: TP53 (tumor protein p53) (part 5 of 6)
Species: Homo sapiens
Database: UniBind robust binding sites
Method: ChIP-seq peaks with a well-placed motif match, within 1000 bases of a transcription start site; from most of the collection's experiments

Genes with a site, most supported first, continued:
N4BP2L2, AL138820.1, AL139383.1, AL161716.1, DCLK1, SPART-AS1, SPART, RFXAP, FREM2, LHFPL6, RN7SKP2, FOXO1, SLC25A15, AL354696.1, NAA16, VWA8, VWA8-AS1, DGKH, FHP1, TNFSF11, EPSTI1, ENOX1, AL162713.1, AL162713.2, ENSG00000289852,
TSC22D1-AS1, NUFIP1, GPALPP1, CBY2, ENSG00000235366, CPB2, LRRC63, RUBCNL, LRCH1, LPAR6, RCBTB2, AL157813.1, ENSG00000287599, ENSG00000289900, AL161421.1, MLNR, CAB39L, EBPL, MIR3613, ENSG00000176124, RNASEH2B, ENSG00000233672, RPS4XP16, DHRS12, ENSG00000231856,
LOC101929657, MRPS31P5, SNRPFP3, RPS10P21, BORA, MZT1, DIS3, PIBF1, KLF12, ENSG00000235532, UCHL3, ENSG00000261553, LMO7, LMO7-AS1, AC001226.1, RBM26, RBM26-AS1, ENSG00000229246, AL590807.1, SLITRK6, SLITRK5, MIR4500HG, ENSG00000288552, AL354811.1, DCT,
GPR180, SOX21, SOX21-AS1, DNAJC3, DNAJC3-DT, OXGR1, RAP2A, AL442067.3, ENSG00000260992, RN7SKP9, GPR18, GPR183, ENSG00000203441, AL139035.2, CLYBL, ZIC2, PCCA, ENSG00000274605, GGACT, TEX30, POGLUT2, AL445649.1, AL157762.1, TNFSF13B, AL162497.1,
ENSG00000279237, RAB20, NAXD, NAXD-AS1, ANKRD10, ATP11A, ENSG00000274922, F10-AS2, LDHBP1, GAS6, GAS6-DT, UPF3A, CCNB1IP1, OSGEP, APEX1, EGILA, ENSG00000259130, HNRNPC, TRAV13-2, TRAV14DV4, TRAV30, TRAV40, ENSG00000256221, TRAJ47, TRAJ35,
TRAJ34, TRAJ14, TRAJ13, TRAJ11, TRAJ10, TRAJ5, ENSG00000237054, PRMT5-DT, PSMB5, CEBPE, ENSG00000270433, PPP1R3E, PABPN1, AP1G2, DHRS4L2, AL136419.3, RNF31, PSME2, ENSG00000259529, IRF9, IPO4, AL136295.17, DHRS1, NOP9, CIDEB,
LTB4R, ADCY4, RIPK3, NFATC4, KHNYN, CBLN3, GZMB, AL161663.2, STXBP6, NOVA1, SCFD1, COCH, DTD2, ENSG00000203546, RNU6-7, AL161665.2, EGLN3, ENSG00000279423, RPL23AP8, BAZ1A, NKX2-1, ENSG00000253563, ENSG00000257520, PAX9, MIPOL1,
FOXA1, DORIP1, ENSG00000258633, KLHL28, TOGARAM1, FKBP3, FANCM, POLE2, RNU6-189P, ENSG00000258537, GNG2, NID2, ENSG00000261208, FERMT2, AL352979.4, AL365295.2, LOC124903317, CDKN3, SAMD4A, MAPK1IP1L, DLGAP5, ENSG00000271180, RPL34P28, TBPL2, KTN1,
KTN1-AS1, TMEM260, ENSG00000258592, NAA30, ACTR10, PSMA3, TOMM20L, ENSG00000258658, DACT1, DAAM1, GPR135, CCDC175, RTN1, LRRC9, AL133299.1, PCNX4, PCNX4-DT, C14orf39, AL049874.3, SIX1, SIX4, TRMT5, SLC38A6, GCATP1, WDR89,
LOC105370532, AL161756.1, ENSG00000289290, SPTB, ENSG00000288779, RAB15, AL139022.2, LINC02324, AL359232.1, PLEKHH1, PIGH, RDH11, RNU6-921P, SLC39A9, ERH, CCDC177, MAP3K9, PCNX1, AC004825.2, ENSG00000269945, SIPA1L1-AS1, ACOT4, ENSG00000288797, AC005225.2, DNAL1,
PNMA1, LINC02274, BBOF1, ENTPD5, ABCD4, NPC2, ISCA2, LTBP2, MLH3, AF111167.1, FLVCR2-AS1, TTLL5, ERG28, TGFB3, ESRRB, ANGEL1, ENSG00000289347, TMED8, SAMD15, CEP128, LINC02328, AL358292.1, TTC8, RN7SKP107, AL096869.3,
FBLN5, LGMN, ITPK1, LYSET, MOAP1, ENSG00000259066, OTUB2, SERPINA1, ENSG00000289541, AL049839.3, SYNE3, SYNE3-AS1, GLRX5, SNHG10, TCL1A, BDKRB2, ENSG00000258691, AL355102.3, ATG2B, GSKIP, AL137786.3, LINC01550, AL162151.1, CCNK, SETD3,
CCDC85C, RNU1-47P, YY1, ENSG00000258982, MEG3, ENSG00000259023, PPP2R5C, ENSG00000289049, ENSG00000259088, AL118558.3, ENSG00000289482, DYNC1H1, ENSG00000258959, CINP, TECPR2, ANKRD9, AMN, CDC42BPB, ENSG00000289207, ENSG00000259717, ENSG00000259374, MARK3, TRMT61A, ENSG00000260285, BAG5,
COA8, ENSG00000256500, KLC1, AL049840.5, ZFYVE21, XRCC3, PPP1R13B, PPP1R13B-DT, KIF26A, ENSG00000258748, ENSG00000289840, INF2, ENSG00000279140, VESTAR, AL512356.5, JAG2, MTA1, MTA1-DT, CRIP1, ENSG00000257341, IGHA2, MIR8071-2, ENSG00000253364, IGHD3-16, ENSG00000254279,
IGHV1-3, IGHV3-23, IGHV1-24, IGHV4-30-2, IGHV4-34, IGHV3-43, IGHV3-52, IGHV4-61, IGHVII-60-1, IGHV4-80, ENSG00000276141, ENSG00000290399, NIPA1, MKRN3, UBE3A, TRPM1, LINC02352, LINC03034, OTUD7A, LOC124900362, KATNBL1, LPCAT4, GOLGA8B, DPH6, DPH6-DT,
MIR4510, MEIS2, AC078909.1, RASGRP1, ENSG00000278621, GPR176, GPR176-DT, BMF, AC020658.4, AC020658.3, PAK6-AS1, ANKRD63, ENSG00000259307, PLCB2, CCDC9B, PHGR1, RPUSD2, RAD51, RAD51-AS1, RMDN3, ENSG00000251161, INO80, RTF1, JMJD7-PLA2G4B, JMJD7,
AC020659.2, SPTBN5, EHD4, PLA2G4E-AS1, VPS39, ENSG00000261002, CDAN1, MAPDA, LCMT2, TP53BP1, ENSG00000224677, PDIA3, CATSPER2P1, MFAP1, WDR76, GOLM2, ENSG00000289277, TRIM69, RNU1-119P, RNU1-78P, AC051619.6, GATM, AC025580.3, AFG2B, ENSG00000259354,
AC090527.3, SQOR, RN7SKP101, SHC4, EID1, MIR4713HG, TIPE3, GLDN, AC020891.1, DMXL2, SCG3, TMOD2, LYSMD2, GNB5, ENSG00000259577, ENSG00000231169, ATOSA, ENSG00000287500, LOC101928499, UNC13C, RAB27A, DNAAF4, DNAAF4-CCPG1, PRTG, RFX7,
MNS1, ALDH1A2, AC084781.1, ENSG00000259353, ENSG00000259738, AC092756.1, FAM81A, BNIP2, RPS3AP6, RORA, ENSG00000259675, C2CD4A, C2CD4B, TLN2, AC087612.1, RAB8B, APH1B, CA12, AC007950.2, USP3, SNX22, PCLAF, ENSG00000259316, ZNF609, PIF1,
PLEKHO2, ENSG00000249240, DENND4A, RAB11A, DIS3L, DIS3L-AS1, TIPIN, ZWILCH, SMASR, PIAS1, NOX5, AC027237.4, TLE3, UACA, AC009269.3, PARP6, AC103874.1, NPTN, CD276, ISLR, LOC124903523, CCDC33, EDC3, ENSG00000261606, PPCDC,
ENSG00000288901, ENSG00000261779, NEIL1, ENSG00000275645, MAN2C1, ENSG00000260274, CIMAP1C, ENSG00000246877, LOC101929408, UBE2Q2, TMEM266, ENSG00000259581, PSTPIP1, TSPAN3, HMG20A, PEAK1, LINGO1, ENSG00000290666, ENSG00000290667, AC104758.2, TBC1D2B, SH2D7, ENSG00000259474, HYKK, CHRNB4,
CTSH, RASGRF1-AS1, MINAR1, FAH, ENSG00000277782, IL16, AC026956.2, EFL1, SAXO2, CPEB1, CPEB1-AS1, SNHG21, AC105339.6, FSD2, RAMAC, AC027807.2, UBE2Q2P1, LINC00933, ZSCAN2, ENSG00000176700, ENSG00000291159, ENSG00000254779, LOC105370947, MRPS11, MRPL46,
DET1, ENSG00000173867, LOC105371031, RHCG, TICRR, KIF7, MESP2, MIR5094, ZNF710-AS1, U7, SEMA4B, RN7SL736P, CRTC3, MAN2A2, RCCD1, ENSG00000258384, PRC1, ENSG00000258665, SLCO3A1, ST8SIA2, ENSG00000272888, ENSG00000288872, AC108457.1, ENSG00000258785, ENSG00000280304,
AC012409.1, AC012409.4, TUBAP12, LINC02253, FAM169BP, SYNM, ENSG00000259475, LOC105371022, LINS1, ASB7, ENSG00000279588, ALDH1A3, LRRK1, CHSY1, PCSK6, PCSK6-AS1, DDX11L10, RHBDF1, MPG, MRPL28, CAPN15, ENSG00000277142, MIR5587, PIGQ, ENSG00000282907,
MCRIP2, STUB1, STUB1-DT, WDR24, LMF1-AS1, AC009041.1, UBE2I-AS1, BAIAP3, PERCC1, TELO2, TMEM204, MAPK8IP3, MAPK8IP3-AS1, NME3, EME2, MSRB1, SNORA10, TBL3, ENSG00000277602, AC005606.1, SNORD60, SNHG19, ENSG00000281010, ECI1-AS1, NTN3,
TBC1D24, ATP6V0C, AMDHD2, PDPK1, ENSG00000215154, LOC652276, ENSG00000279901, SNORA3C, PRSS22, AC003965.2, FLYWCH2, LOC100128770, ZNF200, TIGD7, ZNF75A, AC025283.2, MIR6126, TRIDDENT, ADCY9, ENSG00000288935, CORO7-PAM16, CORO7, C16orf96, ZNF500, ALG1,
ENSG00000283584, AC018767.1, CARHSP1-DT, TEKT5, NUBP1, ENSG00000289073, AC133065.1, RMI2, SNN, TNFRSF17, ENSG00000259899, ERCC4, LINC02130, PARN, CEP20, ABCC1, AC009152.6, ARL6IP1, ENSG00000260342, TMC7, ENSG00000260430, AC099518.6, AC130456.5, CCP110, KNOP1,
IQCK, ACSM3, LYRM1, DCUN1D3, LDAF1, CRYM, SMG1P3, OTOA, UQCRC2, AC092119.2, MOSMO, AC092119.3, AC127459.1, SCNN1G, SCNN1B, CCNYL7, GGA2, PRKCB, ENSG00000262587, LCMT1P1, LINC02175, KATNIP, GTF3C1, XPO6, NUPR1,
ENSG00000288656, ENSG00000289755, ENSG00000289756, AC145285.6, ATP2A1, ENSG00000252461, ATP2A1-AS1, AC109460.4, ENSG00000279106, LOC101928188, QPRT, ENSG00000281348, MVP, ENSG00000238045, SEZ6L2, ASPHD1, TMEM219, TBX6, GDPD3, MAPK3, ENSG00000261416, AC106782.5, TBC1D10B, ZNF771, AC116348.3,
ZNF768, ENSG00000278922, ZNF747, ZNF747-DT, ENSG00000261459, ZNF764, ZNF688, AC002310.2, ZNF689, ENSG00000289491, ENSG00000260678, PHKG2, MIR762HG, MIR4519, BCL7C, ORAI3, SETD1A, AC135048.3, STX1B, ZNF646, BCKDK, AC026471.4, TGFB1I1, ENSG00000280132, ZNF267,
SHCBP1, VPS35, ORC6, GPT2, NETO2, ENSG00000260281, AC096996.3, AC096996.2, N4BP1, ENSG00000289119, LOC105371240, CBLN1, SYNAGE, AC007610.2, ENSG00000260249, NOD2, ENSG00000261047, ENSG00000260057, ENSG00000261190, ENSG00000279427, MPHOSPH10P1, ENSG00000261804, AC007342.1, ENSG00000288801, IRX3,
IRX5, AC106738.1, MMP2, MIR3935, AC026461.3, MT1E, NUP93, NUP93-DT, CPNE2, ENSG00000260148, CCL22, CIAPIN1, COQ9, ADGRG3, MIR6772, LOC388282, MMP15, CSNK2A2, SETD6, ENSG00000289004, SLC38A7, CDH8, ENSG00000260068, AC012325.1, BEAN1-AS1,
AC010542.2, CMTM4, NAE1, RRAD, ENSG00000265690, NOL3, MATCAP1, E2F4, ELMO3, SLC9A5, ZDHHC1, RIPOR1, AC027682.5, CARMIL2, ENKD1, C16orf86, GFOD2, THAP11, PSKH1, PSMB10, ENSG00000261884, DUS2, DDX28, ENSG00000261864, MIR6773,
ESRP2, PLA2G15, RNU6-1262P, SLC7A6OS, PRMT7, ENSG00000279693, SMPD3, AC099521.3, CDH3, CDH3-AS1, CDH1, ENSG00000260459, AC099314.1, UTP4, CHTF8, DERPC, VPS4A, CYB5B, WWP2, FCSK, ENSG00000279122, CALB2, PHLPP2, AC009097.4, AP1G1,
ZNF821, PMFBP1, ENSG00000279591, ENSG00000261227, AC087565.1, AC009120.5, PSMD7, PSMD7-DT, TMPOP2, MLKL, ZNRF1, AC099508.1, AC009163.7, ENSG00000262583, AC025287.2, KARS1, ENSG00000166848, MON1B, AC092130.1, CDYL2, ENSG00000260213, GCSH, ENSG00000260643, ENSG00000284512, AC092718.9,
PKD1L2, CMIP, ENSG00000261235, ENSG00000260410, ADAD2-AS1, ATP2C2-AS1, CRISPLD2, AC025280.1, AC018695.6, MIR6774, FOXC2, ENSG00000260944, AC093519.2, MAP1LC3B, ENSG00000260498, ENSG00000260420, AC134312.6, SNAI3, MIR4722, ENSG00000205018, CBFA2T3, ENSG00000256982, ACSF3, AC135782.3, AC092120.1,
ENSG00000287351, RNU6-430P, CHMP1A, SPATA33, SPATA2L, VPS9D1-AS1, MC1R, DEF8, RPH3AL-AS1, YWHAE, CRK, PITPNA, RILP, PRPF8, MIR22, RPA1, SMYD4, RTN4RL1-AS1, AC090617.3, OVCA2, AC090617.10, ENSG00000262810, ENSG00000279040, ENSG00000262402, AC090617.1,
LOC101927839, SAMD11P1, CCDC92B, RAP1GAP2-AS1, OR1R1, OR3A2, ENSG00000262903, HASPIN, CAMKK1, ATP2A3, ANKFY1, AC118754.2, RPS12P29, ARRB2, MED11, ZMYND15, CXCL16, PLD2, MINK1, RNF167, SLC25A11, PFN1, MIR6864, CAMTA2, AC004771.3,
ENSG00000262678, KIF1C, INCA1, ZNF594, ZNF594-DT, WSCD1, TXNDC17, KIAA0753, BACC1, ASGR1, GABARAP, ENSG00000279641, SLC2A4, NEURL4, ENSG00000224647, ACAP1, KCTD11, PLSCR3, TMEM102, ENSG00000272884, TNFSF12, TNFSF12-TNFSF13, TNFSF13, AC016876.3, SENP3,
CD68, MPDU1, MPDU1-AS1, SOX15, KDM6B, TMEM88, ENSG00000280046, CHD3, RNF227, HES7, BORCS6, ENSG00000279152, AURKB, CTC1, LOC124900396, PIK3R6, CFAP52, STX8, USP43, AC118755.2, SCO1, ADPRM, AC015908.2, ENSG00000289964, RNU6-1065P,
MYOCD, AC005277.2, HS3ST3A1, AC005304.1, COX10, COX10-DT, AC005224.1, MGC12916, ENSG00000230647, LINC02096, LOC124903931, AC005703.2, TEKT3, TRIM16, MIR1288, UBB, TRPV2, SNHG29, ENSG00000277108, ZNF287, RNU6-767P, ENSG00000278864, AC055811.1, COPS3, NT5M,
SREBF1, ENSG00000280198, LLGL1, FLII, SHMT1, SLC5A10, SACK1G, EPN2, EPN2-AS1, SLC47A1, ENSG00000262681, ALDH3A1, AKAP10, DHRS7B, ENSG00000289453, ENSG00000264431, ENSG00000266356, LGALS9, ENSG00000266527, PYY2, PIGS, RSKR, AC005726.1, RAB34, SNORD4B,
SNORD42A, AC010761.6, AC010761.5, ERAL1, AC024267.3, LOC101927018, ABHD15, AC104564.3, ANKRD13B, CORO6, AC023389.1, GOSR1, AC011840.3, ENSG00000279431, AC138207.1, RAB11FIP4, MIR193A, AC003101.2, MIR365BHG, AC004253.2, ENSG00000277511, ENSG00000266282, RHBDL3, CDK5R1, ENSG00000266718,
AC079336.1, AC079336.4, ENSG00000279781, MYO1D, MYO1D-DT, CCT6B, ZNF830, ENSG00000266981, SLFN11, AC060766.4, SLFN12L, PEX12, ENSG00000267592, RASL10B, CCL5, 7SK, CCL3-AS1, AC243829.1, PIGW, MYO19, GGNBP2, ENSG00000289110, HNF1B, NPEPPSP1, SOCS7,
SRCIN1, AC006449.6, PSMB3, LASP1NB, RDM1P5, CDK12, PPP1R1B, PNMT, PGAP3, IKZF3, ENSG00000279199, MSL1, RAPGEFL1, CDC6, ENSG00000287644, RNA5SP441, IGFBP4, LOC105371773, KRT223P, AC004231.3, KRTAP3-1, KRTAP29-1, EIF1, RNA5SP442, HAP1,
JUP, FKBP10, C17orf113, DHX58, KAT2A, KCNH4, AC099811.5, CAVIN1, NAGLU, ENSG00000266929, COASY, TUBG2, PLEKHH3, AC100793.2, CNTNAP1, CCR10, EZH1, BECN1, MIR6781, IFI35, RND2, TMEM106A, LINC00910, ENSG00000288909, DUSP3,
MPP3, MPP2, ENSG00000261514, LSM12, HROB, TMUB2, ASB16-AS1, ATXN7L3, ATXN7L3-AS1, AC003043.1, FZD2, MEIOC, DBF4B, FMNL1, ENSG00000267121, SPATA32, ENSG00000291175, MAPT-IT1, KANSL1, KANSL1-AS1, WNT3, ENSG00000291209, EFCAB13, ENSG00000263293, AC040934.1,
ENSG00000228782, ENSG00000291120, NPEPPS, TBX21, SCRN2, AC018521.2, NFE2L1, NFE2L1-DT, SNX11, SKAP1, HOXB1, HOXB2, HOXB-AS1, HOXB3, HOXB-AS3, HOXB6, UBE2Z, ENSG00000248278, RNU6-826P, ABI3, GNGT2, FLJ40194, ENSG00000279036, AC006487.2, AC027801.3,
DLX3, AC002401.4, SAMD14, XYLT2, ACSF2, AC021491.1, CACNA1G, CACNA1G-AS1, ABCC3, AC005921.2, ANKRD40, ANKRD40CL, MIR8059, AC091062.1, ENSG00000261965, RNU6-1158P, SCPEP1, MSI2, ENSG00000286732, AC015845.2, ENSG00000264914, VEZF1, ENSG00000280233, MIR142HG, SEPTIN4,
ENSG00000290039, RNU1-108P, PPM1E, SMG8, DHX40, MIR21, RNU6-450P, TBC1D3P1-DHX40P1, ENSG00000274378, AC025048.1, APPBP2, ENSG00000259349, ENSG00000266943, BCAS3, ENSG00000289926, BRIP1, INTS2, MED13, ENSG00000289293, TANC2, AC005972.3, AC015923.1, AC005828.2, KCNH6, DCAF7,
ENSG00000288894, TCAM1P, AC127029.2, PRR29-AS1, ICAM2, MIR5047, MIR3064, SMURF2, ARHGAP27P1-BPTFP1-KPNA2P3, MIR6080, LRRC37A3, ENSG00000264057, CACNG4, ENSG00000289877, AC007448.5, PSMD12, C17orf58, KPNA2, ENSG00000267472, AC005332.4, ENSG00000290793, SLC16A6, ARSG, MIR635, PRKAR1A,
ABCA6, KCNJ2-AS1, LINC02097, LINC02003, SSTR2, ENSG00000264860, ENSG00000265469, COG1, AC032019.1, LINC00469, CD300A, ENSG00000264659, RAB37, NAT9, SLC38A12, HID1-AS1, CDR2L, NT5C, ENSG00000279035, JPT1, MIF4GD, MIF4GD-DT, TMEM94, LLGL2, SMIM5,
ERLN, GALK1, TRIM65, AC087289.2, MIR6868, EXOC7, AANAT, UBE2O, AC015802.4, JMJD6, METTL23, MIR636, RNU6-97P, LOC105371899, ENSG00000280122, AC068594.1, LINC01973, IL40, ENSG00000267624, LOC124900399, RN7SL454P, TIMP2, CANT1, C1QTNF1, ENGASE,
CBX2, CBX8, CBX4, LINC01978, LINC01979, RNF213, ENSG00000280248, ENDOV, RNF213-AS1, AC120024.1, NPTX1, ENSG00000262000, ENSG00000271340, BAIAP2-DT, BAIAP2, MIR3065, MIR338, AC115099.1, CEP131, SLC38A10, ENSG00000185168, ENSG00000289182, AC139149.1, FAAP100, NPLOC4,
TSPAN10, CCDC137, MCRIP1, P4HB, AC145207.2, ANAPC11, ALYREF, NPB, SIRT7, ASPSCR1, LRRC45, CENPX, RAC3, FASN, MIR6787, AC132872.3, AC132872.1, LINC01970, SECTM1, NARF, NARF-AS2, ENSG00000279744, ENSG00000266445, MIR4525, AC024361.3,
TBCD, USP14, CLUL1, ENSG00000132204, LOC105371956, IGLJCOR18, DLGAP1, ENSG00000266288, ENSG00000265316, L3MBTL4, ARHGAP28, ENSG00000266441, PTPRM, AP000864.1, AP001033.3, PPP4R1, ENSG00000263627, RAB31, AC006238.1, AP005271.1, AP001099.1, AP001180.2, ENSG00000263682, AP005137.2, ANKRD62,
LOC100533852, ENSG00000280302, ENSG00000289550, PTPN2, ENSG00000267570, ENSG00000267239, ENSG00000279275, AP005131.2, MIR4526, ENSG00000279962, MC5R, AP005121.2, GREB1L, GREB1L-DT, SNRPD1, ABHD3, LOC124904362, GATA6, GATA6-AS1, RBBP8, AC090912.1, MIR4741, CABLES1, AC011731.1, SLC35D4,
RMC1, ANKRD29, IMPACT, LINC01915, ZNF521, TAF4B, DSG1-AS1, TRAPPC8, AC009831.1, ENSG00000265008, LOC112268208, DTNA-AS1, ZNF24, ZNF396, MOCOS, COSMOC, CELF4, LOC124904288, AC087683.3, ENSG00000278933, SETBP1-DT, IER3IP1, ENSG00000267228, SMAD2, DYM,
RPL17-C18orf32, RPL17, SNORD58B, ACAA2, SCARNA17, ENSG00000252139, ENSG00000267322, MYO5B, MBD1, MAPK4, MRO, MBD2, POLI, ENSG00000277324, MIR4529, ENSG00000267146, LINC-ROR, NARS1, ENSG00000231544, NEDD4L, ALPK2-AS1, RNU6-219P, ZNF532, SEC11C, CCBE1,
AC010776.2, ENSG00000267497, RNF152, RELCH, PIGN, TNFRSF11A, ZCCHC2, AC007631.1, CDH7, AC090337.2, SOCS6, LINC01910, ENSG00000288828, CBLN2, CYB5A, LINC01893, AC103808.1, ZNF516, ZNF516-DT, ENSG00000266256, ZNF236, ZNF236-DT, ENSG00000267628, NFATC1, ENSG00000286186,
SLC66A2, ENSG00000266933, RNF126, AC004156.1, FSTL3, MED16, RNU6-9, AC005379.1, AC005391.1, WDR18, CNN2, POLR2E, CBARP, ENSG00000267778, ATP5F1D, ENSG00000288704, CIRBP, APC2, C19orf25, REEP6, PCSK4, AC027307.1, MEX3D, ENSG00000279009, MBD3,
ATP8B3, KLF16, AC012615.1, ABHD17A, JSRP1, OAZ1, ENSG00000273734, LINGO3, LMNB2, GADD45B, RNU6-993P, AC092068.1, ZNF555, AC119403.1, TLE2, AC005944.1, TLE5, GNA15, DOHH, ENSG00000267436, SNORD37, EEF2, PIAS4, AC016586.1, EBI3,
MPND, CHAF1A, PLIN5, AC005523.2, ENSG00000290068, PLIN3, UHRF1, MIR4747, KDM4B, CAPS, AC104532.2, RFX2-AS1, ALKBH7, MIR6790, TNFSF9, CD70, RPL7P50, AC008760.2, C3, SH2D3A, VAV1, ADGRE1, ZNF358, PNPLA6, CAMSAP3,
XAB2, PET100, ENSG00000268400, STXBP2, AC008763.1, SNAPC2, ELAVL1, ENSG00000289255, CERS4, MIR4999, ZNF414, ADAMTS10, ENSG00000267332, ZNF317, ZNF699, ENSG00000283108, ENSG00000291231, FBXL12, ANGPTL6, PPAN, PPAN-P2RY11, MIR4322, S1PR2, MRPL4, ENSG00000266978,
RAVER1, AC114271.1, TYK2, CDC37, MIR1181, KEAP1, S1PR5, ATG4D, ILF3, ILF3-DT, ANGPTL8, CCDC159, ECSIT, ZNF833P, ZNF763, ZNF844, ZNF563, ENSG00000230310, FBXW9, HOOK2, MIR5684, AC018761.2, PRDX2, THSD8, SYCE2,
MIR5695, FARSA, CALR, AC007787.1, TRMT1, PALM3, EEF1DP1, MIR1199, ADGRL1, DDX39A, PKN1, CLEC17A, AC005785.1, AKAP8L, MIR1470, PGLYRP2, ENSG00000269516, UCA1, ENSG00000288618, CYP4F11, LINC00661, ENSG00000277766, ENSG00000267517, RAB8A, ENSG00000269243,
CIB3, ENSG00000290070, C19orf44, CALR3, CHERP, AC008764.6, AC024075.3, NWD1, SIN3B, HAUS8, OCEL1, ANKLE1, ANO8, CCDC194, NIBAN3, FCHO1, RPL18A, CCDC124, ENSG00000279172, ENSG00000273654, MAST3, PIK3R2, ENSG00000268173, ENSG00000269145, IFI30,
MPV17L2, AC005759.1, IQCN, SSBP4, AC010335.1, ENSG00000279262, FKBP8, KXD1, TMEM59L, CRTC1, COMP, ENSG00000288837, GATAD2A, CILP2, PBX4, ZNF506, ENSG00000267581, ZNF682, ENSG00000267383, ZNF737, ZNF85, ZNF430, ZNF708, RNU6-1179P, RPSA2,
ZNF254, AC092279.1, LOC105372348, AC020905.1, URI1, AC074139.1, ZNF507, PDCD5, ANKRD27, RGS9BP, NUDT19, ENSG00000267475, ENSG00000267611, RHPN2, AC008738.1, SLC7A10, CEBPA, CEBPA-DT, AC010485.1, KCTD15, LSM14A, AC010504.1, PDCD2L, UBA2, LOC124904695,
ZNF792, GRAMD1A, ENSG00000269303, ENSG00000221857, FXYD1, ENSG00000279619, FFAR3, LINC01531, ENSG00000288731, ENSG00000289246, TMEM147, TMEM147-AS1, ENSG00000226510, ZBTB32, LIN37, KIRREL2, APLP1, ENSG00000267786, SDHAF1, SYNE4, TBCB, POLR2I, ENSG00000279504, ZFP82, ZNF461,
ZNF790-AS1, ZNF345, ENSG00000291239, ZNF585B, ZNF571-AS1, ZFP30, ZNF781, AC008395.1, DPF1, C19orf33, GGN, SPRED3, MAP4K1, EIF3K, SIRT2, NFKBIB, ENSG00000269547, ACP7, ENSG00000290031, RPS16, EID2, ENSG00000187534, ZNF780B, ZNF780A, AC005614.1,
ENSG00000269749, MAP3K10, AKT2, C19orf47, PRX, LTBP4, RAB4B, ENSG00000237118, CYP2S1, AC011510.1, DMAC2, PCAT19, LINC01480, ERFL, MIR4323, ZNF526, ERF, PAFAH1B3, PRR19, TMEM145, AC011497.1, CD177, PHLDB3, ETHE1, ZNF221,
ZNF222, ENSG00000267022, ENSG00000267144, ZNF224, ZNF225-AS1, ZNF225, ENSG00000224366, PVR, ENSG00000236807, LOC124900431, NECTIN2, ENSG00000280087, CLASRP, ZNF296, NKPD1, KLC3, POLR1G, PPM1N, EML2-AS1, QPCTL, SNRPD2, ENSG00000267395, DMWD, FOXA3, IRF2BP1,
IGFL2, CCDC8, PNMA8A, AC011484.1, DACT3, DACT3-AS1, STRN4, FKRP, DHX34, ENSG00000288827, KPTN, ENSG00000268061, PLA2G4C, SYNGR4, TMEM143, GRWD1, LMTK3, AC022154.1, FUT2, MAMSTR, BCAT2, AC026803.1, DHDH, AC026803.2, GYS1,
RUVBL2, SAXO3, NTF4, AC008687.3, ENSG00000283663, SNRNP70, CD37, PRR12, RRAS, ADM5, AC011495.3, MED25, PTOV1, PTOV1-AS1, MIR4749, AC018766.1, IL4I1, ATF5, NUP62, NAPSA, ENSG00000142539, JOSD2, CLEC11A, KLK2, KLK6,
ENSG00000268849, ENSG00000290859, NKG7, LIM2, ZNF175, ENSG00000289967, LINC01530, ENSG00000269388, SPACA6, ZNF577, ZNF649-AS1, ZNF649, ZNF615, ZNF614, ZNF616, ZNF836, ENSG00000267827, AC010320.1, ZNF766, ZNF480, AC010320.3, ZNF808, ZNF701, ZNF600, ZNF347,
ZNF665, ZNF761, TPM3P9, MYADM, ENSG00000228323, NDUFA3, OSCAR, CNOT3, LENG1, ENSG00000249189, YME1L1P2, ENSG00000275210, LILRP2, RDH13, EPS8L1, PPP1R12C, AC010327.8, LOC124904795, SYT5, BRSK1, AC020922.4, UBE2S, NAT14, ZNF784, CCDC106,
ZNF787, ZSCAN5A, ZSCAN5A-AS1, ZNF582, ZNF582-DT, ZNF71, ZIM2-AS1, ZNF264, ZNF749, ZNF549, ZNF211, ZNF776, ZNF586, ZNF606, ZNF606-AS1, ZNF135, LOC124904784, ZNF274, ZNF497, ENSG00000268230, ENSG00000269054, RNF225, ZNF584, ENSG00000232098, ZNF132,
ENSG00000269473, ENSG00000267858, ENSG00000233684, MYT1L, ENSG00000224885, EIPR1, TRAPPC12, RNF144A, LOC124905951, LINC01871, ENSG00000236008, ENSG00000225642, KIDINS220, AC093904.1, ASAP2, IAH1, ADAM17, ENSG00000271855, AC104794.4, ATP6V1C2, PDIA6, FLJ33534, CIMIP5, SLC66A3, AC099344.2,
MIR4429, RNA5SP85, TRIB2, AC009486.2, AC130710.1, LINC01376, OSR1, LINC00954, ENSG00000223734, RNU6-961P, RN7SL140P, HS1BP3-IT1, TDRD15, LOC100507562, ENSG00000228999, LINC01884, FKBP1B, PFN4, ENSG00000276087, ADCY3, DNMT3A, ENSG00000289567, ENSG00000224220, DTNB, KIF3C,
HADHB, ENSG00000286707, CIMIP2C, KHK, ABHD1, SLC5A6, ATRAID, CAD, SLC30A3, GTF3C2, GTF3C2-AS2, PPM1G, NRBP1, KRTCAP3, IFT172, ZNF512, ENSG00000259080, CCDC121, GPN1, LINC01460, FOSL2-AS1, CLIP4, CAPN13, RNA5SP90, DPY30,
ENSG00000288937, BIRC6, RASGRP3, AC079352.1, MRPL50P1, VIT, RNU6-939P, LINC03063, RNU6-951P, ATL2, ENSG00000271443, ARHGEF33, LOC375196, MAP4K3, MAP4K3-DT, THUMPD2, LINC02898, COX7A2L, PLEKHH2, RN7SL455P, LRPPRC, ENSG00000288707, SIX3-AS1, CRIPT, PIGF,
ENSG00000279254, SOCS5, ENSG00000222005, ENSG00000239332, EPCAM, FBXO11, FOXN2, LOC105374593, PPP1R21, ENSG00000272663, AC008280.3, CIMIP6, EML6, CCDC88A, CFAP36, PNPT1, EFEMP1, CCDC85A, PPIAP63, FANCL, AC007250.1, ENSG00000228590, PAPOLG, RNA5SP95, SANBR,
USP34, USP34-DT, XPO1, B3GNT2, ENSG00000233716, LINC01805, MIR4434, LINC02579, ENSG00000288986, LINC01800, LINC02576, CEP68, LINC02245, ACTR2, SPRED2, LINC03050, MEIS1-AS2, LOC101927661, AC017083.1, C2orf42, ENSG00000277764, ANKRD53, RAB11FIP5, AC010913.1, CCT7,
FBXO41, EGR4, ALMS1P1, TPRKB, DUSP11, ENSG00000287250, TET3, AC073046.1, AC005041.4, RTKN, AC005041.3, LOXL3, DOK1, M1AP, LOC102724497, HK2, HK2-DT, ENSG00000186854, KCMF1, ENSG00000290085, TGOLN2, ENSG00000290110, GGCX, VAMP8, RNF181,
ENSG00000288858, TMEM150A, RNU1-38P, KDM3A, RMND5A, RNF103-CHMP3, KRCC1, ENSG00000283659, AC103563.2, LINC03052, ENSG00000291126, SNRNP200, LOC105373496, ARID5A, CNNM4, SEMA4C, FAM178B, ANKRD36, COX5B, LOC124900516, MGAT4A, LINC02611, AC092667.1, CHST10, LINC01849,
ENSG00000230140, RPL31, AC016738.1, TBC1D8, TBC1D8-AS1, RNF149, MIR5696, LOC105373514, IL1R1, IL18R1, AC007278.1, SLC67A2, TMEM182, ROSSALIND, FHL2, GCC2, SH3RF3, ENSG00000259863, NPHP1, ACOXL, ENSG00000236307, MERTK, RN7SL297P, AC012442.1, SLC20A1,
ENSG00000237753, IL1A, PSD4, PAX8, LINC01191, AC110769.1, DPP10-AS3, ENSG00000236255, CCDC93, ENSG00000279227, TMEM177, EPB41L5, RALB, INHBB, LINC01101, LOC124907880, RNU4ATAC, ENSG00000265451, NIFK, GYPC, NIFKP9, ERCC3, AC068282.1, MAP3K2-DT, AC010976.1,
GPR17, SFT2D3, ENSG00000227653, NOC2LP1, VMA22, IMP4, SMIM39, MTCO1P18, ENSG00000284659, GPR39, RNU6-579P, MGAT5, ENSG00000228098, HNMT, LRP1B, ARHGAP15, ENSG00000273537, ENSG00000277444, ACVR2A, EPC2, KIF5C, ENSG00000231079, LYPD6B, MMADHC, MMADHC-DT,
LOC105373682, NMI, CACNB4, AC079790.1, FMNL2, RPRM, GPD2, GALNT5, ACVR1C, AC013731.1, CD302, AC009961.4, LY75, LY75-CD302, LINC02478, MIR4785, TANK, ENSG00000224467, PSMD14, PSMD14-DT, TBR1, LOC101929532, GRB14, COBLL1, CSRNP3,
GALNT3, AC009495.3, SPC25, G6PC2, DHRS9, FASTKD1, PPIG, PHOSPHO2, CFAP210, ENSG00000213160, SSB, ENSG00000227176, RPS15P4, DYNC1I2, DLX1, AC078883.2, ENSG00000230104, MAP3K20, RPL5P7, ENSG00000289296, AC016737.2, SP9, CIRSR, SCRN3, ENSG00000279884,
ATF2, MIR933, AC096649.1, ENSG00000226363, LINC01116, LINC01117, AC074286.1, AGPS, AGPS-DT, IFT70A, PDE11A, ENSG00000227241, CYCTP, RBM45, CHROMR, CWC22, AC068196.1, DNAJC10, FRZB, DUSP19, FAM171B, ZSWIM2, MIR1245A, MIR1245B, AC013468.1,
AKAP19, NEMP2, NEMP2-DT, AC006460.2, AC006460.1, STAT4-AS1, STAT4, NABP1, ENSG00000288900, TMEFF2, HECW2-AS1, ENSG00000225979, BOLL, PLCL1, SATB2-AS1, C2orf69, LOC101927687, KCTD18, AOX1, ORC2, ENSG00000183308, ALS2, FZD7, AC069148.1, PSMA2P3,
AC079354.2, AC064836.3, CD28, CTLA4, ICOS, NRP2, INO80D, ENSG00000227946, AC007383.3, ENSG00000234491, PIKFYVE, RPE, KANSL1L, AC006994.2, LANCL1, IKZF2, AC079610.1, ENSG00000289002, SPAG16, ENSG00000196096, BARD1, SNHG31, LINC01963, ENSG00000287498, ENSG00000233143,
DIRC3, MIR3131, ZFAND2B, DNPEP-AS1, GMPPA, AC053503.5, CHPF, TMEM198, OBSL1, STK11IP, AC067956.1, AC093843.1, EPHA4, AC079834.2, SGPP2, MOGAT1, ACSL3, ENSG00000234193, AP1S3, MRPL44, SERPINE2, MIR4439, ENSG00000289265, COL4A4, COL4A3,
DAW1, ENSG00000183514, LOC124907995, SP140, SP140L, SP100, ENSG00000289157, ENSG00000230385, ENSG00000235013, C2orf72, B3GNT7, AC017104.3, LINC00471, TEX44, DIS3L2, AC068134.2, EIF4E2, TIGD1, MIR5001, ENSG00000237126, GIGYF2, ATG16L1, USP40, TRPM8, ARL4C,
ASB18, ACKR3, COPS8, COPS8-DT, RAMP1, UBE2F, UBE2F-SCLY, IFT54, TWIST2, MIR4441, AC093802.2, COPS9, GPC1, AC124862.1, DUSP28, RNPEPL1, GPR35, AGXT, MTERF4, ENSG00000289253, PPP1R7, PASK, BOK, LOC105373974, RNA5SP122,
ATG4B, THAP4, DTYMK, ENSG00000235151, LINC03100, ENSG00000291147, TBC1D20, SRXN1, FKBP1A, ENSG00000274322, MIR6869, NSFL1C, SIRPB2, ENSG00000232528, PDYN-AS1, STK35, ENSG00000226644, ENSG00000286022, AL121899.4, ENSG00000256566, NOP56, MIR1292, PCED1A, VPS16, PTPRA,
DNAAF9, ATRN, RNF24, ENSG00000252096, TRMT6, MCM8, ENSG00000286235, MIR6870, AL050403.2, AL109837.2, AL109837.3, SPTLC3, SEL1L2, MACROD2, FLRT3, AL121582.1, PPIAP17, RRBP1, OVOL2, RN7SL14P, DZANK1, POLR3F, RPL12P12, AL049648.1, INSM1,
KIZ, NKX2-2, ENSG00000278410, AL109807.1, ENSG00000230400, LOC124904963, LINC01431, NAPB, CST7, MCTS2, HM13-IT1, ID1, MIR3193, TPX2, ENSG00000289492, FOXS1, NOL4L, COMMD7, ENSG00000285382, MAPRE1, NECAB3, AL121906.1, ZNF341, LOC124904890, AL031668.1,
ITCH, ENSG00000289720, PIGU, NCOA6, ACSS2, TRPC4AP, ENSG00000279253, MIR1289-1, ERGIC3, MYL9, NDRG3, DSN1, MTCL2, SAMHD1, MANBAL, SRC, BLCAP, TTI1, RPRD1B, TGM2, ADIG, ENSG00000289012, PPP1R16B, AL035665.2, ZHX3,
ENSG00000235102, LPIN3, EMILIN3, TOX2, OSER1, OSER1-DT, HNF4A-AS1, TTPAL, AL118522.1, STK4, STK4-DT, ENSG00000283142, LOC101929863, SDC4, AL031663.3, WFDC10A, DNTTIP1, CTSA, SLC12A5, SLC12A5-AS1, CD40, SLC35H1, LOC124904917, ENSG00000215452, EYA2,
LOC100131496, LOC101927377, ENSG00000289329, RNU6-563P, AL354813.1, PREX1, SNAP23P1, STAU1, SNORD12B, B4GALT5, SLC9A8, SNAI1, CEBPB, LINC01270, LINC01271, PARD6B, ATP9A, SALL4, ENSG00000287886, ENSG00000236352, CYP24A1, PFDN4, MC3R, ENSG00000289199, SPO11,
ENSG00000124097, RAB22A, ENSG00000291067, VAPB, APCDD1L, APCDD1L-DT, NELFCD, ENSG00000285091, ZNF831, PIEZO1P1, TAF4, LOC105372705, PSMA7, LAMA5, ENSG00000275437, ENSG00000232121, ENSG00000277496, OGFR, TCFL5, GID8, SLC17A9, MIR124-3, BIRC7, MIR3196, AL121829.2,
HELZ2, GMEB2, MHENCR, LIME1, UCKL1, TCEA2, NPBWR2, ENSG00000286155, ENSG00000275945, ANKRD20A18P, ENSG00000226580, RN7SL163P, CXADR, BTG3, C21orf91, AP001442.1, APP, ADAMTS1, AP001599.1, ADAMTS5, RWDD2B, USP16, AF129075.2, LINC00189, ENSG00000174680,
KRTAP21-3, AP000248.1, TIAM1, TIAM1-AS1, SOD1, ENSG00000234509, MIS18A, MIS18A-AS1, ENSG00000238220, PAXBP1, EPCIP-AS1, IFNAR2-IL10RB, IFNGR2, DONSON, ATP5PO, ENSG00000249209, RPS5P2, AP000317.1, KCNE1, LINC01426, ENSG00000230212, DOP1B, MORC3, AP000692.2, CLDN14,
AP000696.2, SIM2, HLCS-AS1, DSCR9, VPS26C, AP001412.1, DYRK1A, AP001437.1, AP001437.2, ERG, PSMG1, AF129408.1, LCA5L, SH3BGR, PCP4, BACE2, MIR3197, ENSG00000280109, FAM3B, MX2, C2CD2, ENSG00000289322, ABCG1, TFF3, RNU6-1149P,
RSPH1, RSPH1-DT, SLC37A1, PKNOX1, ENSG00000237864, AP001046.1, MIR6070, ENSG00000281420, AP001053.1, CSTB, AGPAT3, TRPM2, AP001063.1, LRRC3, LRRC3-DT, ENSG00000289144, SUMO3, PTTG1IP, ENSG00000289009, AL844908.2, LINC01547, AP001505.1, POFUT2, ENSG00000223768, BX322559.1
